2-hydroxyglutaric aciduria
Rattus norvegicus, Rat Genome Database disease ontology annotations

An amino acid metabolic disorder that is an autosomal recessive neurometabolic disorder characterized by the significant elevation of urinary levels of hydroxyglutaric acid causing progressive brain damage.

Identifier: DOID:0050573
Synonyms: 2-Hga; 2-hydroxyglutaricaciduria
Parent terms: is a Metabolic Brain Diseases, Inborn; is a amino acid metabolic disorder
Child terms with annotated genes: L-2-hydroxyglutaric aciduria (1); D-2-hydroxyglutaric aciduria (2); combined D-2- and L-2-hydroxyglutaric aciduria (1)
Evidence codes: ISO sequence orthology

Genes annotated directly (4):
- D2hgdh (D-2-hydroxyglutarate dehydrogenase): ISO from CTD
- Idh2 (isocitrate dehydrogenase (NADP(+)) 2): ISO from CTD PMID:27469509
- L2hgdh (L-2-hydroxyglutarate dehydrogenase): ISO from CTD PMID:15385440; ISO from ClinVar PMID:17576681; ISO PMID:25763823; 1 more
- Slc25a1 (solute carrier family 25 member 1): ISO from CTD; ISO PMID:23561848; ISO from ClinVar PMID:25741868
